Relations of Homo sapiens LZTFL1 in MSigDB transcription factor motif sets, through Pathway Commons

LZTFL1 has its expression controlled by ELK1; FOXO4; MAX; MYC.